Disease: contractures, pterygia, and spondylocarpotarsal fusion syndrome 1A
Species: Rattus norvegicus
Database: Rat Genome Database disease ontology annotations
Description: A contractures, pterygia, and spondylocarpotarsal fusion syndrome that is characterized by contractures of proximal and distal joints, pterygia involving the neck, axillae, elbows, and/or knees, as well as variable vertebral, carpal, and tarsal fusions and short stature and that has material_basis_in heterozygous mutation in the MYH3 gene on chromosome 17p13.
Identifier: DOID:0081321
Synonyms: autosomal dominant multiple pterygium syndrome; contractures, pterygia, and variable skeletal fusions syndrome 1A; CPSFS1A; CPSKF1A
Parent terms: is a autosomal dominant disease; is a contractures, pterygia, and spondylocarpotarsal fusion syndrome
Evidence codes: ISO sequence orthology

Genes annotated directly (1):
- Myh3 (myosin heavy chain 3): ISO from CTD; ISO from OMIM; ISO from ClinVar PMID:16642020
